microRNA set: Ube2j2
Species: Mus musculus
Database: miEAA, miRTarBase mature

microRNAs (13):
mmu-miR-1195 mmu-miR-466l-3p mmu-miR-669e-5p mmu-miR-431-5p mmu-miR-667-3p mmu-miR-10a-5p mmu-miR-706 mmu-miR-3089-5p mmu-miR-10b-5p mmu-miR-350-3p mmu-miR-323-5p mmu-miR-339-5p mmu-miR-1264-3p
